positive regulation of T-helper 2 cell activation
Gallus gallus, Gene Ontology annotations

Any process that activates or increases the frequency, rate or extent of T-helper 2 cell activation.

Identifier: GO:2000570
Synonyms: positive regulation of Th2 cell activation
Parent terms: is a positive regulation of CD4-positive, alpha-beta T cell activation; is a regulation of T-helper 2 cell activation
Regulates: positively regulates T-helper 2 cell activation
Aspect: biological process
Evidence codes: IEA electronic annotation

Genes annotated directly (1):
- PRKCQ (protein kinase C theta): involved in, IEA
